microRNA set: VPS33B
Species: Homo sapiens
Database: miEAA, miRTarBase mature

microRNAs (4):
- hsa-miR-15a-5p
- hsa-miR-15b-5p
- hsa-miR-16-5p
- hsa-miR-195-5p
